# pathologic nystagmus

Organism: Homo sapiens
Source: DISEASES (Jensen lab), knowledge channel; confidence from 1 to 5

Involuntary movements of the eye that are divided into two types, jerk and pendular. Jerk nystagmus has a slow phase in one direction followed by a corrective fast phase in the opposite direction, and is usually caused by central or peripheral vestibular dysfunction. Pendular nystagmus features oscillations that are of equal velocity in both directions and this condition is often associated with visual loss early in life. (Adams et al., Principles of Neurology, 6th ed, p272)

Genes annotated directly (1):
- FRMD7 (FERM domain containing 7): confidence 5, MedlinePlus

Identifier: DOID:9650
Synonyms: conjugate nystagmus; convergence nystagmus; Fatigable Positional Nystagmus; Horizontal Nystagmus; Jerk Nystagmus; Multidirectional Nystagmus
Parent terms: is a ocular motility disease
Child terms with annotated genes: congenital nystagmus (1)
